Compound: Kinome_601
Species: Homo sapiens
Database: DSigDB
Evidence: kinase inhibitor profiling, Roche panel

Targets (5):
- FLT4 (fms related receptor tyrosine kinase 4): Ki 3.16228 nM
- FLT3 (fms related receptor tyrosine kinase 3): Ki 2.51189 nM
- KIT (KIT proto-oncogene, receptor tyrosine kinase): Ki 0.794328 nM
- CSF1R (colony stimulating factor 1 receptor): Ki 1.99526 nM
- FLT1 (fms related receptor tyrosine kinase 1): Ki 2.51189 nM
